microRNA set: GO0001967 suckling behavior
Species: Homo sapiens
Database: miEAA, miRWalk GO mature

microRNAs (14):
- hsa-miR-93-5p
- hsa-miR-26b-5p
- hsa-miR-30b-5p
- hsa-miR-1260b
- hsa-miR-23b-3p
- hsa-miR-615-3p
- hsa-miR-21-5p
- hsa-miR-1-3p
- hsa-miR-7-5p
- hsa-miR-335-5p
- hsa-miR-196a-5p
- hsa-miR-346
- hsa-miR-106b-5p
- hsa-miR-197-3p
